Cardiogenic shock
Homo sapiens, Human Phenotype Ontology gene annotations

Severely decreased cardiac output with evidence of inadequate end-organ perfusion (i.e., tissue hypoxia) in the presence of adequate intravascular volume.

Identifier: HP:0030149
Synonyms: Cardiovascular shock
Parent terms: is a Shock

Genes with this phenotype in their diseases (9):
- MYL2 (myosin light chain 2): myopathy, myofibrillar, 12, infantile-onset, with cardiomyopathy (OMIM:619424, 2/4)
- DNM1L (dynamin 1L): encephalopathy, lethal, due to defective mitochondrial peroxisomal fission 1 (OMIM:614388, 1/1)
- ABCC6 (ATP binding cassette subfamily C member 6): arterial calcification, generalized, of infancy, 2 (OMIM:614473, 2/2)
- ATRX (ATRX chromatin remodeler): Neuroendocrine tumor of stomach (ORPHA:100075, very rare)
- LMOD2 (leiomodin 2): cardiomyopathy, dilated, 2G (OMIM:619897, 1/2)
- SDHA (succinate dehydrogenase complex flavoprotein subunit A): dilated cardiomyopathy 1GG (OMIM:613642, 4/15)
- PSMB9 (proteasome 20S subunit beta 9): proteasome-associated autoinflammatory syndrome 6 (OMIM:620796, 1/3)
- RPL3L (ribosomal protein L3 like): cardiomyopathy, dilated, 2D (OMIM:619371, 1/6)
- NAA10 (N-alpha-acetyltransferase 10, NatA catalytic subunit): Ogden syndrome (ORPHA:276432, occasional)
